# gastrin-induced gastric acid secretion

Organism: Bos taurus
Source: Gene Ontology annotations
Aspect: biological process
Evidence codes: IEA electronic annotation

The regulated release of gastric acid induced by the interaction of gastrin with its receptor.

Genes annotated directly (1):
- KCNQ1 (potassium voltage-gated channel subfamily Q member 1): involved in, IEA

Identifier: GO:0001698
Parent terms: is a gastric acid secretion
